Organism: Homo sapiens
Source: Enrichr library Rare Diseases GeneRIF ARCHS4 Predictions
Set type: genes associated with a disease
Resource: https://www.ncbi.nlm.nih.gov/gene/about-generif

Genes (200):
AC013461.1, ACADVL, ACO2, ACTA1, ACTN2, ACTN3, ADSS1, AGL, ALPK3, AMPD1, ANKRD2, ANKRD23, ANXA11, ANXA6, APOBEC2, ART1, ASB10, ASB2, ATP2A1, ATP2A2, BIN1, BTBD1, C10orf71, CA3, CACNA1S,
CACNG1, CAND2, CARM1, CASQ1, CH17-472G23.4, CHMP4B, CKM, CKMT2, CLIC5, CLUH, CMYA5, COQ8A, CORO6, COX6A2, CSRP3, CTDNEP1, DCAF6, DES, DHRS7C, DLST, DNASE1L1, DUSP13B, DUSP29, DVL1, EHBP1L1,
ENO3, ESRRA, FBP2, FBXO40, FHL1, FHL3, FHOD1, FITM1, FLII, FXYD1, FYCO1, GPD1L, GRINA, GYS1, HHATL, HJV, HSPB6, HSPB8, ILRUN, JPH2, KCNJ12, KIF13A, KIF1C, KLHL38, KLHL40,
KLHL41, LAMP1, LDB3, LDHD, LMOD2, LRRC14B, LRRC20, LRRC39, MAP4, MAP7D1, MAPKAPK2, MB, MFN2, MGAT1, MYADML2, MYBPC1, MYBPC2, MYF6, MYH1, MYH2, MYL1, MYL3, MYLK2, MYO18A, MYO18B,
MYOM1, MYOM2, MYOM3, MYOT, MYOZ1, MYPN, NEB, NFE2L1, NOP9, NRAP, NT5C1A, NUCB1, OBSCN, OGDH, OPTN, PACSIN3, PDE4DIP, PDLIM3, PEBP4, PERM1, PFKFB1, PGAM2, PGM1, PLEKHM2, PLPP7,
PPDPFL, PPP1R3A, PPP1R3C, PPTC7, PRKACA, PRKAG3, PROB1, PTP4A3, PYGM, RAB35, RAPGEF1, RBM24, RHOQ, RP11-766F14.2, RPL3L, RPL7P3, RXRA, RYR1, SCN4A, SDF4, SEMA6C, SGCA, SGCG, SH3BGR, SH3BP5L,
SHISA4, SLN, SMCO1, SMPX, SMTNL1, SMTNL2, SMYD1, SNTA1, SPEG, SRL, STAC3, STBD1, STYXL2, SVIL, SYNM, SYNPO, SYPL2, SZRD1, TAOK2, TCAP, TCEA3, TFE3, TMEM38A, TMEM52, TMOD4,
TNIP1, TNNC1, TNNC2, TNNI2, TNNT1, TNNT3, TPM2, TRDN, TRIM54, TRIP10, TXLNB, UCP3, UNC45B, UPF1, USP13, USP19, VGLL2, WDR1, WDTC1, WI2-1896O14.1, XIRP2, YBX3, ZBTB47, ZDHHC5, ZNF865

Set: Cytoplasmic body myopathy
